Organism: Homo sapiens
Source: Harmonizome dataset GO Biological Process Annotations 2025
Set type: biological process
Association: gene-biological process associations from curated gene annotations
Measurement: association by literature curation

Genes (12):
FIGNL2, PTPRS, PTN, INPP5F, SCARF1, CNTF, GRN, CERS2, RTN4RL1, RTN4R, STK24, EPHA4

Gene set: regulation of axon regeneration
Any process that modulates the frequency, rate or extent of axon regeneration. (Gene Ontology, GO_0048679)
Link: http://amigo.geneontology.org/amigo/term/GO:0048679
